Compounds and their targets, Probes & Drugs
Organism: Homo sapiens

PD230132: ATM (biochemical pActivity 4.55); POLB (biochemical pActivity 6.35)
CL-418172: ATM (biochemical pActivity 4.65); KDM4E (biochemical pActivity 4.55); FFP (biochemical pActivity 4.85)
Schisanhenol: ATM (biochemical pActivity 4.7)
PD233566: ATM (biochemical pActivity 4.7); ALDH1A1 (biochemical pActivity 6.05); TGR (biochemical pActivity 5.4)
PD180023: ATM (biochemical pActivity 4.75); PRKDC (cellular pActivity 6.1)
ML257 Analog: ATM (biochemical pActivity 4.75); TGR (biochemical pActivity 5.75)
PD128701: ATM (biochemical pActivity 4.82); ATR (biochemical pActivity 9.3)
ML087 Analog: ATM (biochemical pActivity 4.85)
CL-406156: ATM (biochemical pActivity 4.95)
WAY-331123: ATM (biochemical pActivity 4.95); HTT (biochemical pActivity 6.05)
ISOSAFROLE: ATM (biochemical pActivity 5.0); CYP3A4 (biochemical pActivity 4.6)
ML007 Analog: ATM (biochemical pActivity 5.05); NPC1 (biochemical pActivity 5.25)
ML340 Analog: ATM (biochemical pActivity 5.1); NPC1 (biochemical pActivity 6.15); ALDH1A1 (biochemical pActivity 4.75)
SECNIDAZOLE: ATM (biochemical pActivity 5.15); MAPK1 (biochemical pActivity 5.3)
PD231068: ATM (biochemical pActivity 5.2); SMN1 (biochemical pActivity 7.95); ALDH1A1 (biochemical pActivity 4.4)
PD231532: ATM (biochemical pActivity 5.4)
PD225899: ATM (biochemical pActivity 5.45)
PD180428: ATM (biochemical pActivity 5.5); PRKDC (cellular pActivity 5.92)
PD227320: ATM (biochemical pActivity 5.65); POLB (biochemical pActivity 6.8)
PD226885: ATM (biochemical pActivity 5.8); CDC25B (biochemical pActivity 4.64)
ML147 Analog: ATM (biochemical pActivity 6.15); POLB (biochemical pActivity 4.45)
AZ32: ATM (biochemical pActivity 6.51; cellular pActivity 6.51)
PROTAC ATM degrader-1: ATM (biochemical pActivity 8.93)
MEISOINDIGO: ATM (biochemical pActivity 9.51); REP (cellular pActivity 4.8)
M3541: ATM (biochemical pActivity 9.6)
Aminomalonic acid: ATM (inhibitor)
GSK190937: ATM (inhibitor; biochemical pActivity 6.73); PDGFRA (inhibitor)
Lartesertib: ATM (inhibitor; biochemical pActivity 9.7); PRKDC (inhibitor; biochemical pActivity 6.22)
Aluminium: ATP1A1 (binding agent); NGFG (inhibitor)
digoxin: ATP1A1 (biochemical pActivity 6.74)
PST2744: ATP1A1 (biochemical pActivity 6.85)
cymarin: ATP1A4 (biochemical pActivity 7.92); ATP1B1 (biochemical pActivity 7.92)
TGN4: ATP2A1 (allosteric modulator; biochemical pActivity 8.92)
ALISOL B: ATP2A1 (biochemical pActivity 4.57); NR1H4 (cellular pActivity 5.06)
TFIIH Modulator12: ATP2A1 (biochemical pActivity 5.64); HSD17B3 (biochemical pActivity 4.83)
Kuwanon U: ATP2A1 (cellular pActivity 4.32)
ARM-210: ATP2A2 (cellular pActivity 4.46)
MMV1803022: ATP4 (biochemical pActivity 6.34)
MMV897698: ATP4 (biochemical pActivity 6.42); KCNH2 (biochemical pActivity 5.13)
SJ-733: ATP4 (biochemical pActivity 7.52)
